GDP-mannose transmembrane transport
Arabidopsis thaliana, Gene Ontology annotations

The process in which GDP-mannose is transported across a membrane.

Identifier: GO:1990570
Parent terms: is a purine nucleotide-sugar transmembrane transport
Aspect: biological process
Evidence codes: IBA biological aspect of ancestor; IDA direct assay; IGI genetic interaction; IMP mutant phenotype

Genes annotated directly (2):
- GONST1 (golgi nucleotide sugar transporter 1): acts upstream of or within, IMP PMID:11595802; IGI with SGD:S000003193 PMID:15480787; IDA PMID:20576760 | involved in, IDA PMID:23695979; IBA
- GONST2 (golgi nucleotide sugar transporter 2): acts upstream of or within, IGI with SGD:S000003193 PMID:15480787 | involved in, IBA
